Organism: Schizosaccharomyces pombe
Source: PomBase single-locus phenotype annotations

Genes whose perturbation gives this phenotype (12):
- ams2 (GATA-type transcription factor Ams2): ams2delta (deletion, microscopy) PMID:18077559
- ccp1 (CENP-A histone disassembly chaperone Ccp1): ccp1delta (deletion, microscopy) PMID:29899117
- cdc20 (DNA polymerase epsilon catalytic subunit Cdc20): cdc20-P7 (unknown, Not assayed or wild type, Western blot assay) PMID:23267073
- cnp1 (centromere-specific histone H3 CENP-A): cnp1-D5 (partial_amino_acid_deletion, Not assayed or wild type, microscopy) PMID:18077559
- csm1 (microtubule-site clamp monopolin complex subunit Csm1/Pcs1): csm1delta (deletion, Co-immunoprecipitation experiment) PMID:21633354
- dis3 (3'-5' exoribonuclease subunit Dis3): dis3-54 (amino_acid_mutation, Not assayed or wild type, microscopy) PMID:42231506
- mis16 (histone H4 chaperone, CENP-A recruiting complex CENP-A chaperone Mis16): mis16-53 (unknown, Not assayed or wild type, microscopy) PMID:15369671
- mis6 (centromere connector protein mis6): mis6-302 (amino_acid_mutation, Not assayed or wild type, Chromatin immunoprecipitation experiment) PMID:23028377; mis6-302 (amino_acid_mutation, Not assayed or wild type, microscopy) PMID:29899117
- raf1 (CLRC ubiquitin ligase complex WD repeat subunit Raf1/Dos1): raf1delta (deletion, Chromatin immunoprecipitation experiment) PMID:23267073
- raf2 (CLRC ubiquitin ligase complex subunit Raf2): raf2delta (deletion, Chromatin immunoprecipitation experiment) PMID:23267073
- spt16 (histone H2A-H2B chaperone, FACT complex subunit Spt16): spt16-18 (unknown, Not assayed or wild type, Chromatin immunoprecipitation experiment) PMID:23028377
- teb1 (Myb family telomere binding protein): teb1-1 (amino_acid_mutation, Not assayed or wild type, Immunolocalization experiment data) PMID:23314747

Phenotype: decreased protein localization to centromere central core during vegetative growth
A cell phenotype observed in the vegetative growth phase of the life cycle in which the localization of a protein to chromatin at the central core of the centromeric regions is decreased.
Identifier: FYPO:0004904
Synonyms: decreased protein localisation to centromere central core during vegetative growth; decreased protein localization to chromatin at centromere central core during vegetative growth; decreased protein localization to chromosome, centric central core; decreased protein localization to chromosome, centromeric central core during vegetative growth; reduced protein localization to centromere central core during vegetative growth; reduced protein localization to chromatin at centromere central core during vegetative growth
Parent terms: is a abnormal protein localization to centromere during vegetative growth; is a decreased protein localization to chromatin during vegetative growth
